Relations of Homo sapiens SIX1 in curated interaction databases, through Pathway Commons

SIX1 interacts with CCDC85A (BioGRID) [PMID 33961781]; CCDC85B (IntAct/BioGRID/HPRD) [PMID 16189514]; CIC (BioGRID) [PMID 29844126]; DACH1 (HPRD) [PMID 14628042]; DDOST (BioGRID) [PMID 35271311]; ERCC6L (IntAct/BioGRID) [PMID 28514442, 33961781]; EYA1 (IntAct/BioGRID/HPRD) [PMID 11734542, 12874121, 26186194, 28514442, 32296183, 33961781]; EYA2 (IntAct/DIP/BioGRID/HPRD) [PMID 10906137, 19497856, 20211142, 21516116, 23435380, 32296183]; EYA3 (HPRD) [PMID 12215533]; EYA4 (IntAct/BioGRID/HPRD) [PMID 15492887, 26186194, 28514442, 28675297, 33961781]; FBXO7 (BioGRID) [PMID 35182481]; FOXE1 (IntAct/BioGRID) [PMID 25609649]; FOXL2 (IntAct/BioGRID) [PMID 25609649]; FZR1 (BioGRID) [PMID 17130831]; GCH1 (BioGRID) [PMID 33961781]; H2AP (IntAct/BioGRID) [PMID 32296183, 33961781]; HNRNPCL2 (BioGRID) [PMID 33961781]; HSPA5 (BioGRID) [PMID 34079090]; HSPA9 (BioGRID) [PMID 34079090]; HSPD1 (BioGRID) [PMID 34079090]; MDFI (IntAct/BioGRID/HPRD) [PMID 16189514]; MKRN2 (BioGRID) [PMID 32460013]; MYH3 (IntAct/BioGRID) [PMID 26186194, 28514442, 33961781]; MYH4 (IntAct/BioGRID) [PMID 26186194, 28514442, 33961781]; MYH7 (IntAct/BioGRID) [PMID 26186194, 28514442, 33961781].
SIX1 interacts with OST4 (BioGRID) [PMID 35271311]; P4HA3 (IntAct/BioGRID) [PMID 28514442]; PLEKHG4 (IntAct/BioGRID) [PMID 32296183]; POU6F2 (IntAct/BioGRID) [PMID 32296183]; REL (IntAct/BioGRID) [PMID 32296183]; SKI (BioGRID) [PMID 19008232]; SMC1A (BioGRID) [PMID 35271311]; STT3B (BioGRID) [PMID 35271311]; TLE1 (BIND/HPRD) [PMID 12441302]; TLE3 (IntAct/BioGRID) [PMID 32296183]; TLE5 (BIND/IntAct/BioGRID/HPRD) [PMID 12441302, 25416956, 25910212, 32296183]; TPM1 (BioGRID) [PMID 34079090]; TTC9C (BioGRID) [PMID 33961781]; USP1 (BioGRID) [PMID 34079090]; USP8 (BioGRID) [PMID 34079090]; VTN (BioGRID) [PMID 21988832]; ZFP36L2 (BioGRID) [PMID 29449217].
SIX1 is in a complex with EYA1 (CORUM) [PMID 11734542].